Organism: Mus musculus
Source: Enrichr library KOMP2 Mouse Phenotypes 2022
Set type: genes associated with a phenotype
Resource: https://www.mousephenotype.org/

Genes (60):
Ache, Arhgap28, Arhgap31, Arid3a, Bloc1s2, Brap, Cacna1s, Ccdc186, Cep290, Cgn, Dis3l2, Dlx3, Dnmt3b, Dzip1l, Eif4b, Eif4h, Enkur, Faf2, Fermt3, Fuz, Glmn, Got2, Gxylt1, Hmg20a, Ift172,
Ift52, Invs, Jun, Kcnj13, Kif1b, Lrp1, Memo1, Mllt10, Myh10, Nmnat2, Nog, Pcsk5, Pfdn1, Phgdh, Psen1, Pskh1, Ptov1, Pygo2, Rbm45, Rexo1, Robo2, Slc12a5, Spi1, Strn3, Stxbp1,
Tbc1d32, Tbx20, Tgfbr3, Tm2d3, Tmem131, Togaram1, Tuba1a, Ugp2, Vps36, Znhit6

Set: Hemorrhage (MP:0001914)
